Gene list: memory
Species: Homo sapiens
Database: Harmonizome dataset GAD Gene-Disease Associations
Description: The activities involved in the mental information processing system that receives (registers), modifies, stores, and retrieves informational stimuli. The main stages involved in the formation and retrieval of memory are encoding (processing of received information by acquisition), storage (building a permanent record of received information as a result of consolidation) and retrieval (calling back the stored information and use it in a suitable way to execute a given task). (Gene Ontology, GO_0007613)
Set type: disease
Association: gene-disease associations curated from genetic association studies
Measurement: genetic association by data aggregation from genome-wide association and other genetic association studies

Genes (11):
PSD3 ASCC3 GPC6 DMD AEBP2 ELOVL6 BLZF1 MALRD1 TTN PCDH11X ROBO2
